# small intestine carcinoma

Organism: Rattus norvegicus
Source: Rat Genome Database disease ontology annotations
Evidence codes: ISO sequence orthology

A small intestine cancer that develops from epithelial cells and is located in the small intestine.

Genes annotated directly (1):
- Arid1a (AT-rich interaction domain 1A): exacerbates, ISO PMID:25400081

Further genes annotated to more specific terms (5):
Apc Chd6 Map2k1 Gstm1 Map2k2

Identifier: DOID:4907
Synonyms: small intestinal carcinoma
Parent terms: is a small intestine cancer; is a carcinoma
Child terms with annotated genes: small intestine adenocarcinoma (4); adult spinal cord ependymoma (1)
